Organism: Rattus norvegicus
Source: Alliance of Genome Resources disease annotations
Evidence codes: IEA electronic annotation

Associated genes (1):
- Pc: implicated via orthology, IEA based on PC (Hsa)

Disease: pyruvate carboxylase deficiency disease
A carbohydrate metabolic disorder that is characterized by deficiency of pyruvate carboxylase causing decreased utilization of carbohydrates and toxic accumulation of lactic acid, possibly has symptom periodic lactate elevations, gastrointestinal upset, neonatal onset of metabolic acidosis, failure to thrive, developmental delay, seizures, death, and has material basis in autosomal recessive inheritance of mutation in the PC gene, which encodes pyruvate carboxylase, a critical protein in the citric acid cycle and in gluconeogenesis.
Identifier: DOID:3651
Synonyms: ataxia with lactic acidosis 2; ataxia with lactic acidosis II; deficiency of pyruvic carboxylase; PC deficiency; PC-RELATED CONDITION; pyruvate carboxylase deficiency
Parent terms: is a carbohydrate metabolic disorder; is a mitochondrial metabolism disease; is a Pyruvate Metabolism, Inborn Errors; is a Metabolic Brain Diseases, Inborn
